# PMC9929861-mmc2.xlsx-HS-Sch-2-Unnamed 4 MAP3K14

Organism: Homo sapiens
Source: Enrichr library Rummagene kinases
Set type: gene sets mined from supplementary tables of open-access papers
Resource: https://rummagene.com/

Genes (159):
MEF2A KRTAP10-9 SOX8 SPOCK2 ZNRF3 COL22A1 MAGEA3 TP53 CDCA2 CCL23 GP2 SIDT1 KMT2C KRTAP10-1 CCL15 KRTAP10-5 LRRTM3 LIPM PER1 SPEM3 DDX12P MYOM3 TTYH2 MAGEA9B KIR3DP1
TBC1D5 MAGEA6 DDX47 DDX11 RMND5A KIR2DS3 CXXC4 FABP2 KIR3DS1 COPG2 OTX1 GLRA2 ROR1 LRRK1 CNTNAP3C LRTM3 EML6 MAGEA12 XKR9 KIR2DL1 ALMS1 KRTAP10-2 DDX52 MAGEA2 TTN
KIR2DL2 DBX1 HRCT1 ARHGAP44 MAST2 ATN1 PCDHB5 KRTAP10-6 SH3BGRL3 SCN4A LEMD3 ANKRD17 MAP3K20 MORC1 DIP2B KRTAP10-3 NF1 PRMT3 MAGEA8 KRTAP10-10 KIR2DL5B KIR2DL3 DNAI7 RAI1 CLIC6
KIR2DL5A MED13L GRHPR PXDN MAGEA11 C2CD4D MAGEA2B AP1B1 GSTT4 MARCHF10 DDX11L8 OR52R1 RHBG UBA6 GPR158 CPT2 OSCAR KRTAP10-11 CCDC9 KRTAP10-4 TAAR9 MRPL1 PODXL SRA1 FBXL20
SLC8A1 KIR3DL3 AHNAK RNF19B MAGEA4 WWC2 KIR2DS1 ADAMTS20 KRTAP10-12 CNTNAP3B ZGRF1 LFNG MTCH2 XKR5 KIR2DL4 KRTAP10-8 EPPK1 MAGEA1 DMXL1 SUFU POU2AF1 KIR3DL1 OBSCN HSD17B2 TADA2A
WSCD1 KIR2DS5 MKX MMEL1 ATP2C1 BMP2K ARMC5 FSTL5 KLF13 AGAP1 NEO1 SAMD11 HOXB13 KIR2DP1 LDLRAD4 CNTNAP3 KIR2DS2 ANKRD35 DNA2 KIR3DL2 KIAA1671 EGFLAM SEPTIN3 SQLE MAGEA10
ABLIM3 RASGRF1 DLEC1 NOS2 RHOG RP1L1 KIR2DS4 PDE1C MAGEA9

Study: PMC9929861
